Disease: primary ciliary dyskinesia 39
Species: Danio rerio
Database: Alliance of Genome Resources disease annotations
Description: A primary ciliary dyskinesia characterized by ciliary kinetic defects in some patients, chronic sinopulmonary infections beginning soon after birth and laterality defects in about half of patients that has material basis in homozygous or compound heterozygous mutation in the LRRC56 gene on chromosome 11p15.5.
Identifier: DOID:0111854
Synonyms: CILD39; LRRC56-related condition; primary ciliary dyskinesia 39 with or without situs inversus
Parent terms: is a autosomal recessive disease; is a primary ciliary dyskinesia
Evidence codes: IEA electronic annotation

Associated genes (1):
- lrrc56 (leucine rich repeat containing 56): implicated via orthology, IEA based on LRRC56 (Hsa), Lrrc56 (Mmu)
